Gene set: Human betaherpesvirus 6B origin binding protein (gene: U73)
Species: Homo sapiens
Database: Enrichr library Virus-Host PPI P-HIPSTer 2020
Set type: human proteins that interact, or are predicted to interact, with a virus or viral protein
Resource: http://phipster.org/

Genes (55):
EIF4G3, TDRD12, SRC, BRCA1, DDX52, YWHAZ, MAGOHB, CHD5, DDX21, CHD3, DDX28, NUP214, STAT1, DDX55, PAICS, YWHAQ, SMARCA4, DDX47, ATM, ELAVL1, DDX49, PDCD4, PABPC1, YWHAH, TK1,
DDX1, DDX3X, ERCC6L2, EIF4A1, GRB2, SMARCA5, YWHAE, DDX23, DHX9, VCAM1, DDX10, SIRT1, YWHAG, DDX51, ESR1, VCP, DDX42, DDX59, DDX27, DDX18, DDX41, STAT3, DDX5, YWHAB, MAGOH,
DDX56, ARRB2, EIF4A2, DDX25, EIF4A3
